positive regulation of transcription elongation by RNA polymerase II
Danio rerio, Gene Ontology annotations

Any process that activates or increases the frequency, rate or extent of transcription elongation, the extension of an RNA molecule after transcription initiation and promoter clearance by the addition of ribonucleotides, catalyzed by RNA polymerase II.

Identifier: GO:0032968
Synonyms: positive regulation of RNA elongation from RNA polymerase II promoter; positive regulation of transcription elongation from RNA polymerase II promoter
Parent terms: is a positive regulation of DNA-templated transcription, elongation; is a regulation of transcription elongation by RNA polymerase II; is a positive regulation of transcription by RNA polymerase II
Regulates: positively regulates transcription elongation by RNA polymerase II
Aspect: biological process
Evidence codes: IBA biological aspect of ancestor; IEA electronic annotation; IMP mutant phenotype; ISS sequence or structural similarity

Genes annotated directly (4):
- wdr82 (WD repeat domain 82): involved in, ISS
- supt5h (SPT5 homolog, DSIF elongation factor subunit): acts upstream of or within, IMP PMID:18978947 | involved in, IEA
- gtf2f1 (general transcription factor IIF subunit 1): involved in, IEA
- brd4 (bromodomain containing 4): involved in, ISS

Genes annotated directly: involved in, IBA (5):
cdc73, cdk13, si:ch73-61d6.3, cdk12, ell2
